Set: Papilledema
Species: Homo sapiens
Database: Enrichr library Rare Diseases AutoRIF Gene Lists
Set type: genes associated with a disease
Resource: https://amp.pharm.mssm.edu/geneshot/

Genes (205):
COIL, GCA, CHIA, C6, AQP4, TRH, ICAM1, CCR2, RARA, PELO, FAS, GAN, EPO, CORT, MIP, TF, RECK, CACNA1A, PVR, BAX, CFP, GFAP, HP, IRF1, HBEGF,
PML, BRCA1, IL17C, IL1RN, BAD, BOLL, ANG, CHAD, TEC, RPE, CD68, GPT, MX2, IL11, CTNS, SRI, TTPA, CAPS2, ADRA2A, GALE, OSCAR, LCAT, GSC, FGFR2, MAF,
MAG, CD4, RHO, AVP, SOX7, BCR, INA, MARCO, KARS1, MSC, UCHL1, EGF, SCD, AGA, STH, DPYSL5, EBI3, AVIL, C7, NSF, HDC, SELL, COMT, DPT, KY,
NUCLEOLIN, POMC, NUMB, CNTNAP1, MAL, GLA, VWF, ATRX, NODAL, CYP17A1, IDH1, MMUT, FUBP1, PIP, VHL, AQP1, CHAT, AGL, POLE, TP53, STAR, PALM, IK, POLI, LAT,
OLIG1, BRAF, BID, ABO, CRP, NMS, FES, EBP, FH, MPG, HLA-A, TJP1, AIDA, TAT, CALCA, GARS1, SLC12A3, C2, STAT1, PSD, ABR, SH3PXD2B, CPD, TLE5, BDNF,
IGFBP3, NF1, OLAH, POR, MOG, PRL, RET, CASP3, NPL, CD34, HBA1, CFH, TWIST1, PKD2, MARS1, CD19, ERG, FUS, SMS, SRC, IL6, PGD, STAM, UBC, C3,
MTHFR, HPD, ARC, AFP, FRMD7, APRT, VIP, TG, ALB, CIT, IL27, CD5, REN, TSHR, DBP, CEACAM5, ECD, CAPS, HLA-DRB4, CD99, SRF, C5, TNF, SOX18, ACR,
SOX17, PCNA, KIT, EGFR, CIC, VEGFA, NRM, SACS, NLRP3, IDE, HIRA, SHBG, IL17A, PTH, ITCH, POLK, HLA-B, PTEN, ACE, MNT, PRKN, SMAD4, NPPB, GALM, CAD,
DR1, CA2, APC, CD79B, PPP1R12A
